regulation of neutrophil migration
Homo sapiens, Harmonizome dataset GO Biological Process Annotations 2023

Any process that modulates the frequency, rate or extent of neutrophil migration. (Gene Ontology, GO_1902622)

Link: http://amigo.geneontology.org/amigo/term/GO_1902622
Set type: biological process
Association: gene-biological process associations from curated gene annotations
Measurement: association by literature curation

Genes (9):
SLAMF8, BST1, NCKAP1L, OLFM4, RAC2, FUT7, MPP1, FUT4, JAM3
